# Abnormal Craniofacial Development MP:0003935

Organism: Mus musculus
Source: Enrichr library MGI Mammalian Phenotype Level 4 2024
Set type: genes associated with a phenotype
Resource: http://www.informatics.jax.org/

Genes (49):
Alx3, Por, Bmp7, Cdon, Chuk, Csgalnact1, Ctnnb1, Dkk1, Dlx5, Dlx6, Eng, Eya1, Fgf8, Foxa2, Foxc1, Frem2, Gli3, Grhl3, Hectd1, Hic1, Irf6, Itgav, Lemd2, Tbx1, Men1,
Nfib, Nodal, Otx2, Pak1ip1, Pax6, Pcnt, Rdh10, Rev3l, Ror2, Rpsa, Sfn, Slc39a1, Slc39a4, Sp8, Supv3l1, Tcf7l2, Tcof1, Tfap2a, Thap11, TP63, Trpm6, Tulp3, Twsg1, Wdr19
